# PMC3069839__F5

Organism: Homo sapiens
Source: Harmonizome dataset PFOCR Pathway Figure Associations 2023
Set type: pathway

Regulation of Atm pathway genes after Rif-Phen-MCT (Pathway Figure Optical Character Recognition, )

Genes (8):
ATM, BRCA1, CHEK2, IK, JUN, MDM2, TP53, TP73

Study: PMC3069839
Link: https://pfocr.wikipathways.org/figures/PMC3069839__F5.html
